giant axonal neuropathy 2
Mus musculus, Alliance of Genome Resources disease annotations

An axonal neuopathy that is characterized by distal sensory impairment, lower extremity muscle weakness and atrophy, and giant axonal swelling with neurofilament accumulation, and has material basis in autosomal dominant inheritance of heterozygous mutation in the DDB1- and CUL4-associated factor 8 (DCAF8) gene on chromosome 1q23.

Identifier: DOID:0090069
Synonyms: DCAF8-related condition; GAN2; giant axonal neuropathy 2, autosomal dominant; giant axonal neuropathy, autosomal dominant
Parent terms: is a autosomal dominant disease; is a Giant Axonal Neuropathy
Evidence codes: IEA electronic annotation

Associated genes (1):
- Dcaf8 (DDB1 and CUL4 associated factor 8): implicated via orthology, IEA based on DCAF8 (Hsa)
